Organism: Sus scrofa
Source: Gene Ontology annotations
Aspect: cellular component
Evidence codes: IEA electronic annotation

Genes annotated directly (1):
- MICALL1 (MICAL like 1): located in, IEA

Further genes annotated to more specific terms (4):
- RAB5A (RAB5A, member RAS oncogene family)
- CDIP1 (cell death inducing p53 target 1)
- A0A5G2QYT7
- RAB21 (RAB21, member RAS oncogene family)

GO term: cytoplasmic side of endosome membrane
The leaflet of the endosome membrane that faces the cytoplasm, including any protein embedded in, attached to, or peripherally associated with it.
Identifier: GO:0010009
Synonyms: external leaflet of endosome membrane; external side of endosome membrane
Parent terms: is a cytoplasmic side of membrane; part of endosome membrane
Child terms with annotated genes: cytoplasmic side of early endosome membrane (2); cytoplasmic side of late endosome membrane (2)
